Organism: Saccharomyces cerevisiae
Source: YeastEnrichr library GO Biological Process 2018
Set type: genes annotated to a Gene Ontology biological process

Genes (17):
- MOT1 (DNA-binding ATPase)
- RPA12 (DNA-directed RNA polymerase I core subunit RPA12)
- RPA135 (DNA-directed RNA polymerase I core subunit RPA135)
- RPA14 (DNA-directed RNA polymerase I subunit RPA14)
- RPA190 (DNA-directed RNA polymerase I core subunit RPA190)
- RPA34 (DNA-directed RNA polymerase I subunit RPA34)
- RPA43 (DNA-directed RNA polymerase I subunit RPA43)
- RPA49 (DNA-directed RNA polymerase I subunit RPA49)
- RRN10 (Rrn10p)
- RRN11 (Rrn11p)
- RRN5 (Rrn5p)
- RRN6 (Rrn6p)
- RRN7 (Rrn7p)
- RRN9 (Rrn9p)
- SPT15 (TATA-binding protein)
- TOR1 (phosphatidylinositol kinase-related protein kinase TOR1)
- UAF30 (Uaf30p)

Gene set: transcription of nuclear large rRNA transcript from RNA polymerase I promoter (GO:0042790)
